# cytoplasmic actin-based contraction involved in cell motility

Organism: Danio rerio
Source: Gene Ontology annotations
Aspect: biological process
Evidence codes: ISS sequence or structural similarity

The actin filament-based movement by which cytoplasmic actin filaments slide past one another resulting in a contraction that propels the cell from one place to another.

Genes annotated directly (1):
- shtn1 (shootin 1): involved in, ISS

Identifier: GO:0060327
Parent terms: is a actin-mediated cell contraction; part of cell motility
